Organism: Sus scrofa
Source: Gene Ontology annotations
Aspect: biological process
Evidence codes: IEA electronic annotation

Genes annotated directly (1):
- HAS2 (hyaluronan synthase 2): involved in, IEA

GO term: endocardial cushion to mesenchymal transition
A transition where an endocardial cushion cell loses apical/basolateral polarity, severs intercellular adhesive junctions, degrades basement membrane components and becomes a migratory mesenchymal cell.
Identifier: GO:0090500
Parent terms: is a cardiac epithelial to mesenchymal transition
